# GOBP_BEHAVIOR

Organism: Homo sapiens
Source: MSigDB 2026.2.Hs, GO biological process

behavior

Members (404):
ABAT, ABCA2, ABCA7, ABCC8, ABL1, ABL2, ACE2, ACSS2, ADA, ADAM11, ADCY3, ADCY8, ADM2, ADNP, ADORA1, ADORA2A, ADRB1, ADRB3, AGER, AGRP, AGTR2, AHI1, AIM2, AKT1, AMFR,
ANKH, APLN, APOE, APP, ARC, ARMCX5-GPRASP2, ARRB2, ATAD1, ATP1A2, ATP1B2, ATP7A, ATXN1, ATXN1L, AVP, AVPR1A, B2M, BACE1, BAIAP3, BBS2, BBS4, BCHE, BGLAP, BLOC1S5, BLOC1S6, BRS3,
BRSK1, BSX, BTBD9, C12orf57, C1QL1, C3orf70, CALB1, CAMK2N1, CAMK4, CAPN2, CARTPT, CASP3, CASR, CCK, CCL11, CCL3, CEBPB, CFAP20, CFAP69, CHRD, CHRNA3, CHRNA4, CHRNA5, CHRNA6, CHRNA7,
CHRNB1, CHRNB2, CIART, CIC, CLDN5, CLN3, CLSTN2, CNTN1, CNTN2, CNTNAP2, CNTNAP4, CPEB3, CPT1A, CRBN, CREB1, CRH, CRHBP, CRHR1, CSF2, CSNK1E, CUX2, CX3CR1, CXCL12, DBH, DCANP1,
DCTN1, DEAF1, DKK1, DLG4, DMRT3, DRD1, DRD2, DRD3, DRD4, DYNLRB1, EDDM3A, EDNRB, EGFR, EGR1, EIF2AK4, EIF4A3, EIF4EBP2, EN1, EP300, EPHB2, FADD, FAM237A, FAM237B, FEN1, FGF13,
FGF2, FOS, FOSB, FOXA2, FOXB1, FOXO6, FOXP2, FXR1, FYN, GAL, GALR2, GALR3, GATM, GCG, GDF15, GDNF, GFRAL, GHRH, GHRHR, GHRL, GHSR, GLP1R, GNAI1, GPI, GPR157,
GPR171, GPR176, GPR52, GPR83, GPR88, GPRASP3, GRIA1, GRID1, GRIN1, GRIN2A, GRIN2B, GRM1, GRM2, GRM5, GRM6, GRP, GRPR, GUCA2B, HCN1, HCRT, HCRTR1, HCRTR2, HOXA1, HPGDS, HTR1A,
HTR1B, HTR1D, HTR2A, HTR2B, HTR2C, HTT, IAPP, ID2, INPP5F, INS, INSL5, INSR, ITGA3, JPH3, KAT2A, KAT2B, KCNA2, KCND2, KCNK2, KCNK4, KCNQ1, KIT, KLK14, KLK8, LCN2,
LDLR, LEP, LEPR, LGMN, LILRB2, LPAR5, LRRK2, LRRN4, MAP1A, MAPK1, MAPK8IP2, MAPRE3, MAPT, MBD2, MBD5, MC1R, MC3R, MC4R, MCHR1, MDK, MECP2, MEF2C, MFSD2A, MKKS, MME,
MRAP2, MTA1, MTNR1A, MTNR1B, MTOR, MUSK, MYH14, NAPEPLD, NCOA1, NCOA2, NCOR1, NDRG4, NEDD9, NETO1, NEUROG1, NF1, NFATC4, NLGN1, NLGN2, NLGN3, NLGN4X, NLGN4Y, NMU, NMUR2, NOG,
NPAS2, NPAS4, NPB, NPHP1, NPHP4, NPS, NPSR1, NPW, NPY, NPY1R, NPY2R, NPY5R, NR1D1, NR1D2, NR3C1, NR4A3, NRGN, NRXN1, NRXN2, NRXN3, NTF4, NTRK1, NTRK2, NTSR1, OBP2B,
OPN3, OPN4, OPRD1, OPRK1, OPRM1, OTOP1, OXT, OXTR, P2RX4, P2RY1, PAFAH1B1, PARP1, PCSK1N, PENK, PER3, PEX13, PGRMC1, PI3, PIAS1, PICALM, PJA2, PLCB1, PLK2, PLN, PMCH,
PNOC, POMC, PPARA, PPP1R1B, PPP1R9B, PPP3CB, PPY, PRKAA1, PRKCA, PRKCG, PRKN, PRLH, PRLHR, PRNP, PSEN1, PTCHD1, PTEN, PTGDS, PTGER1, PTN, PTPRZ1, PUM1, PYY, PYY3, QRFP,
RAG1, RAPGEF3, RASD2, RASGRF1, RELN, RETN, RGS14, RPTOR, S100B, SCN10A, SCN11A, SCN2A, SCN3A, SEMG1, SEPTIN5, SERPINA5, SERPINF1, SEZ6, SEZ6L, SEZ6L2, SGIP1, SHANK1, SHANK2, SHANK3, SHISA7,
SIGMAR1, SLC16A1, SLC1A1, SLC24A4, SLC2A4, SLC30A4, SLC6A1, SLC6A4, SLC8A2, SLC8A3, SNCA, SOD1, SRF, SRPX2, STAT3, STRA6, STRN, SYNJ1, SYNPO, SYT11, SYT4, TAC1, TACR1, TACR2, TACR3,
TAFA2, TAS2R5, TBX1, TH, THBS1, THBS4, TIFAB, TLR2, TMBIM4, TMEM63B, TP53, TREM2, TRPV1, TSC1, TSPO, TTBK1, TUBA1A, UBR3, UCK2, UCN, UCN3, USP2, VLDLR, VPS35, VPS54,
WFS1, YTHDF1, ZFHX3, ZNF212

Exact source: GO:0007610
